Organism: Xenopus tropicalis
Source: Alliance of Genome Resources disease annotations
Evidence codes: IEA electronic annotation

Associated genes (1):
- mks1: implicated via orthology, IEA based on MKS1 (Hsa)

Disease: Joubert Syndrome 28
A Joubert syndrome that has material basis in homozygous or compound heterozygous mutation in the MKS1 gene on chromosome 17q23.
Identifier: DOID:0110997
Synonyms: JBTS28
Parent terms: is a Joubert syndrome; is a intellectual disability
